# regulation of establishment of protein localization

Organism: Gallus gallus
Source: Gene Ontology annotations
Aspect: biological process
Evidence codes: IEA electronic annotation

Any process that modulates the frequency, rate or extent of the directed movement of a protein to a specific location.

Genes annotated directly (2):
- CTSD (cathepsin D): involved in, IEA
- TREM2 (triggering receptor expressed on myeloid cells 2): involved in, IEA

Further genes annotated to more specific terms (209):
A0A8V0X7R9, A0A8V0XY91, A0A8V0YJ50, A0A8V0ZHM1, A0A8V0ZSH6, AACS, ABCC8, ABCG1, ACSL3, ADAM9, ADCY5, ADCY8, ADRA2A, ANKRD1, ARF6, ATP13A2, ATP2C1, B3GAT3, BAG3, BARD1, BRSK1, C1QTNF3, C2CD2L, C2CD5, CACNA2D1,
CACNG4, CAMK1, CAPN10, CCN3, CD200, CD2AP, CD36, CDH1, CEMIP, CENPJ, CEP131, CEP135, CEP290, CHGA, CHP1, CIB1, CLOCK, CNST, CPLX1, CSK, DCTN1, DERL3, DMTN, DNAJA1, DNAJC1,
DNM1L, DOC2B, DRD2, DRD4, ECT2, EDEM1, EDEM2, EFNA5, EP300, ERBB2, ERLEC1, ERP29, FAM3D, FAM76B, FERMT1, FGB, FGG, FOXO1, FRMD4A, FUT10, FUT11, FYN, G6PC2, GAPVD1, GAS6,
GCG, GCK, GIP, GNAZ, GOLPH3L, GPER1, GPRC6A, HADH, HCLS1, HDAC3, HNF4A, HRAS, HTR1F, HYAL2, IGF1, IL6, INFG, INHBB, INPP5K, IPO5, ISL1, ITGB1BP1, JUP, KCNB1, KCNJ11,
KCNK16, KIF20B, KLF7, KRT40, LOC101750560, LOC107051846, LRRC8A, LYPLA1, LYPLAL1, MCU, MDFIC, MFF, MIEF1, MIEF2, MLLT6, MLXIPL, MTNR1B, MYH10, NEUROD1, NOS2, NR1D1, NR1H3, OAZ1, OAZ2, P3H1,
PARK7, PCM1, PDCD10, PGRMC1, PICK1, PIK3R1, PIK3R2, PKDCCA, PLK3, PPID, PPM1F, PRKD1, PRPF4B, PRR5L, PTPN1, PTPN14, PTPN22, PTPN23, RAB11FIP1, RAB11FIP3, RAB23, RAB7L1, RAC1, RACK1, RAN,
RANGAP1, RAPGEF3, RBM22, RBP4, REST, RFX6, RHBDF1, RHBDF2, RIPOR1, RSAD2, RXRA, SCFD1, SERGEF, SFN, SH3TC2, SIRT4, SLC2A2, SNX12, SNX3, SRRM3, SSTR5, STOM, STXBP4, SYT4, SYT7,
SYTL4, TARDBP, TCF7L2, TENM1, TERF1, TGFB1, TGFB2, TGFB3, TGFBR2, TLR4, TM7SF3, TMED10, TMEM181, TMEM97, TPR, TRIM28, TRPM5, UBAC2, UBE2G2, UBE2J1, UBR5, UFM1, UHMK1, VAMP4, VPS35,
WLS, XPO4, YOD1, YWHAB, YWHAE, ZC3H12A, ZFAND1, ZIC1, ZPR1

Identifier: GO:0070201
Synonyms: regulation of establishment of protein localisation
Parent terms: is a regulation of protein localization
Regulates: regulates establishment of protein localization
Child terms with annotated genes: regulation of protein transport (191); regulation of establishment of protein localization to chromosome (1); regulation of protein targeting (16); negative regulation of establishment of protein localization (57); positive regulation of establishment of protein localization (124)
